Organism: Macaca mulatta
Source: Gene Ontology annotations
Aspect: molecular function
Evidence codes: IBA biological aspect of ancestor; IEA electronic annotation

Genes annotated directly (2):
- DBH: enables, IBA; IEA
- MOXD1 (monooxygenase DBH like 1): enables, IEA

GO term: dopamine beta-monooxygenase activity
Catalysis of the reaction: L-ascorbate + dopamine + O2 = (R)-noradrenaline + dehydroascorbate + H2O.
Identifier: GO:0004500
Synonyms: dopamine b-hydroxylase activity
Parent terms: is a oxidoreductase activity, acting on paired donors, with incorporation or reduction of molecular oxygen, reduced ascorbate as one donor, and incorporation of one atom of oxygen
